Organism: Mus musculus
Source: miEAA, GO Annotations indirect mature

microRNAs (2):
mmu-miR-3074-2-3p, mmu-miR-3470a

microRNA set: maintenance of granzyme B location in T cell secretory granule (GO:0033382)
